GO term: promoter-specific chromatin binding
Species: Drosophila melanogaster
Database: Gene Ontology annotations
Description: Binding to a section of chromatin that is associated with gene promoter sequences of DNA.
Identifier: GO:1990841
Parent terms: is a chromatin binding
Aspect: molecular function
Evidence codes: IBA biological aspect of ancestor; IDA direct assay

Genes annotated directly (6):
- MBD-R2 (MBD-R2): enables, IDA PMID:25310983
- CG1603 (uncharacterized protein): enables, IDA PMID:38769058
- Nup98-96 (Nucleoporin 98-96kD): enables, IDA PMID:25310983; IDA PMID:28366641
- ttk (tramtrack): enables, IDA PMID:24961800
- Utx (Utx histone demethylase): enables, IDA PMID:24265704
- p53 (p53): enables, IDA PMID:24265704; IBA

Genes annotated directly: enables, IBA (6):
MRG15, msl-3, Psc, Su(z)2, Taf10, Taf10b
